# mmu-miR-23b

Organism: Mus musculus
Source: miRecords validated targets

Validated targets (6):
- Smad 5: PMID 19582816
- Smad3 (SMAD family member 3): PMID 19582816
- Hes1 (hes family bHLH transcription factor 1): PMID 17150554, 14510471
- Mdh2 (malate dehydrogenase 2, NAD (mitochondrial)): PMID 18716031
- Smad 4: PMID 19582816
- Lmnb1 (lamin B1): PMID 19259393
